# muscle tissue development

Organism: Drosophila melanogaster
Source: Gene Ontology annotations
Aspect: biological process
Evidence codes: IBA biological aspect of ancestor; IEA electronic annotation; IEP expression pattern; IMP mutant phenotype

The progression of muscle tissue over time, from its initial formation to its mature state. Muscle tissue is a contractile tissue made up of actin and myosin fibers.

Genes annotated directly (4):
- kuz (kuzbanian): involved in, IMP PMID:16713197
- rumi (rumi): involved in, IMP PMID:27807076
- Mlp60A (Muscle LIM protein at 60A): involved in, IEP PMID:8794860; IEA
- Mlp84B (Muscle LIM protein at 84B): involved in, IEP PMID:8794860; IBA; IEA

Further genes annotated to more specific terms (10):
- flw (flapwing)
- tin (tinman)
- sd (scalloped)
- Col4a1 (Collagen type IV alpha 1)
- EcR (Ecdysone receptor)
- LanB1 (LanB1)
- Fit1 (Fermitin 1)
- abd-A (abdominal A)
- Fit2 (Fermitin 2)
- wupA (wings up A)

Identifier: GO:0060537
Parent terms: is a tissue development; is a animal gross anatomical part developmental process
Child terms with annotated genes: striated muscle tissue development (10)
